# chin dimple

Organism: Homo sapiens
Source: Harmonizome dataset HPO Gene-Disease Associations
Set type: phenotype
Association: gene-phenotype associations by mapping disease genes to disease phenotypes
Measurement: association by data aggregation

A persistent midline depression of the skin over the fat pad of the chin. (Human Phenotype Ontology, HP_0010751)

Genes (9):
CHD7 ERF EZH2 MYH3 PIEZO2 PIK3R1 SEMA3E TBX22 TWIST2

Link: http://compbio.charite.de/hpoweb/showterm?id=HP:0010751
